# ANKMY2

Organism: Homo sapiens
Source: Enrichr library BioPlex 2017
Set type: proteins that physically interact with the named protein or belong to its complex
Resource: http://bioplex.hms.harvard.edu/

Genes (13):
- GUCY1B1 (guanylate cyclase 1 soluble subunit beta 1)
- PTGES3 (prostaglandin E synthase 3)
- KLHL26 (kelch like family member 26)
- HSP90AB3P (heat shock protein 90 alpha family class B member 3, pseudogene)
- AGO3 (argonaute RISC catalytic component 3)
- AGO4 (argonaute RISC component 4)
- KANSL3 (KAT8 regulatory NSL complex subunit 3)
- HSP90AA1 (heat shock protein 90 alpha family class A member 1)
- FKBP8 (FKBP prolyl isomerase 8)
- SNX4 (sorting nexin 4)
- GUCY1A1 (guanylate cyclase 1 soluble subunit alpha 1)
- ADCY6 (adenylate cyclase 6)
- ADCY3 (adenylate cyclase 3)
